# Autosomal recessive spastic paraplegia type 45 ORPHA:320396

Organism: Homo sapiens
Source: Enrichr library Orphanet Augmented 2021
Set type: genes associated with a disease
Resource: http://www.orphadata.org/

Genes (101):
ABI1, ACAP2, ACTR3, ADAM10, AF011889, AFTPH, AGO4, AKAP10, ANKRD13A, AP1G1, AREL1, ARFGEF1, ARK2N, ATP11B, BACH1, CAB39, CD46, CDC50A, CHMP1B, CMTM6, CNOT8, COG3, COP1, DDX3X, EXOC1,
FBXL5, FBXO34, FBXO38, FHIP2A, FIG4, FKBP15, GMPR2, GNA13, GPBP1L1, GTF2IP4, HBP1, HIPK3, HNRNPH2, IFNGR1, IQGAP1, ITCH, KIAA0232, LAMP2, MANBA, MARCHF7, MKRN1, MTM1, MTMR10, MTMR3, MXD1,
N4BP1, NCOA4, NRDC, NSMAF, NT5C2, PDCD6IP, PICALM, PPP4R1, PSEN1, PUM2, R3HCC1L, RAB11FIP1P1, RAB5A, RALB, RIOK3, RNF13, RNF19B, RP2, SCYL2, SHOC2, SLC6A6, SOS2, SP3, SPG11, SPOPL,
SPTLC1, SPTLC2, STAM2, STK38, STXBP3, TANK, TDRD7, TENT2, TM9SF2, TMEM260, TRAFD1, TRAPPC11, TRAPPC8, UBA3, UBAP1, UBR2, USP15, USP32, VPS39, VPS8, WASHC2C, WASHC4, ZBTB1, ZBTB34, ZNF185,
ZNF410
